Organism: Homo sapiens
Source: Harmonizome dataset GeneSigDB Published Gene Signatures
Set type: PubMedID
Association: gene-PubMedID associations by PubMedID of publication reporting gene signature
Measurement: association by data aggregation

Genes (10):
C1QTNF12, GFER, GNB1, HOXC8, HRAS, NNAT, PRDX2, SBF2, SLC1A5, SNORD35B

Set: 16909116-Table1
Study: PMID:16909116
Link: http://genesigdb.org/genesigdb/signaturedetail.jsp?signatureId=16909116-Table1
